Organism: Mus musculus
Source: miEAA, NPInter mature

microRNAs (1):
- mmu-miR-323-3p

microRNA set: Wdsub1
